Organism: Drosophila melanogaster
Source: FlyEnrichr library GO Biological Process 2018
Set type: genes annotated to a Gene Ontology biological process

Genes (26):
bon, Bre1, CG10916, CG12099, CG13344, CG14322, CG14435, CG32369, CG5823, CG7694, CG8141, CG8419, m-cup, mib1, mib2, msl-2, Nedd4, Pli, Rchy1, roq, slmb, Ubc7, UbcE2H, Ube3a, Vhl,
wech

Gene set: CG10761
